Organism: Homo sapiens
Source: ChEA3, GTEx co-expression library
Content: the 300 genes whose expression follows the factor's most closely across GTEx samples

Co-expressed genes (300):
TG, IYD, SLC5A8, FOXE1, PAX8, CRYGN, TSHR, NKX2-1-AS1, MUC15, ZNF804B, NKX2-1, SLC26A7, LNCNEF, PRTG, EPOR, LIPG, LINC01571, HOOK3, SLC26A4, RGL3, LINC02036, MIR3907, ATP13A4, COL23A1, RMST,
HIRA, INPP5J, SLC12A8, PRKX, LINC01508, ZNF486, KCNJ16, TPO, PBX4, PKHD1L1, LCN12, LINC01444, SNX1, KLHL14, ENTREP1, NPNT, WDR72, SFTA3, C16orf89, MROH1, CTSB, GOLGA8M, DEFB131A, PLA2R1, GRK1,
PDE8B, DNAAF4, HHEX, PLVAP, PLEKHH1, RECQL5, GGT2P, SPRING1, TPMT, ZNF114, PLA2G6, HSP90B1, CROT, DUOXA1, SALL4, LRP2, MSANTD2, CPQ, SNX22, AFAP1L2, DIO2, MPPED2, LPCAT2, CLN5, SLC4A11,
SLC25A29, IFT140, KATNIP, GGT3P, VEGFA, DIO1, RCBTB1, GAL3ST3, ITSN2, DUOX2, TMEM243, GLCCI1, IVD, SDC2, KCNC3, PEF1, MARVELD2, RAB11B, EPS8L2, TCERG1L, LINC01806, PPP1R13B, AGRN, PDIA3, SLC17A5,
CALR, CDC50B, RHPN1, TSTD1, SHISA2, TFF3, TMED4, LINC01886, SPINT1-AS1, KATNAL2, PARM1, SLC4A5, SLC16A11, OSBPL3, TMEM50B, ISM1, APTR, SALL1, DAPK2, CYTH2, MBIP, TRIB1, MNMIP1, SEMA3D, IFT25,
FRAS1, SUCNR1, PRDX1, SNX5, ST3GAL1, LINC00896, GLIS3-AS1, DUOX1, AFF1, MHENCR, LIPI, TMEM147-AS1, OCLN, TXNL1, CLIC3, TBL1XR1, WDR86, APLP2, LINC01519, FLT4, ARHGAP8, PPIL2, SH3BGRL2, SORD, PCED1A,
KNSTRN, ID4, SCNN1A, CRABP1, ZNF90, PAPOLG, RIOX2, TMEM267, MBD6, FRMD4B, TCERG1L-AS1, DRC11, GFRA2, MGAT4C, GOLGA8Q, PRPSAP1, BCAM, ADGRF1, WDR6, TMT1A, IL15, EPB41L4A, DMRT3, KLRG2, PABPC1L,
ZFP62, GOLGA8B, BMP8A, UBA1, HEMK1, TBL1Y, AMELY, PLEKHG4B, TLE6, CPAP, ATP8A1, ZNF737, OR11L1, ASAH1, GSTP1, PLPP3, LRP8, HSD17B4, UST, WFDC8, SMAD9, ITPR3, PPARD, LINC00336, NEAT1,
PAN2, NFRKB, MESD, PGAP3, MTCH1, TDRP, ZMIZ1, ARAP2, FREM2, GOLGA8A, FHDC1, HOOK2, ALS2CL, AKT2, PAX8-AS1, MAL2, NEK8, USP49, RASSF4, PDIA4, DYNC2I2, PCSK2, DDX56, ZYG11A, FSCN2,
OR2A1, VSIG10, MTERF4, PRKCI, TRMT9B, SLCO2A1, RTN4RL2, BMP7, AP1S3, PKNOX1, TMEM80, ABTB3, POLI, CDH1, KRT7, FNDC1, ERMP1, MYO5B, MT1F, RNF144B, DDX31, RBM19, LUC7L2, PPP6R3, ADGRG1,
SLC43A3, ZNF551, ZNF254, S100A13, NUPR1, CERS4, WDR59, PRRG2, RAP1GAP, YY1, NIBAN2, COL4A3, KRT7-AS, GRAMD2A, ATP1A1, PLXNB1, MIR135A2, CANX, SCUBE3, AP1M2, RNF170, FRMPD3, SPINT2, RAG2, IPCEF1,
KDM1B, CDS1, FGFRL1, WDR27, ABHD11, GMEB2, NUP93, LINC01586, GNAS, CDK10, TFCP2L1, ZMAT1, PLXNB2, ZFAND2B, C10orf95-AS1, GALNT18, ZNF512B, ZC3H7B, STX12, LINC01613, LINC01167, CSGALNACT1, ADCY10P1, COQ4, OR2A42

Transcription factor: ZBED2 (zinc finger BED-type containing 2)
